# Congenital Limb Deformities

Organism: Rattus norvegicus
Source: Rat Genome Database disease ontology annotations
Further genes annotated only to more specific terms: 683
Evidence codes: IEP expression pattern; ISO sequence orthology

Congenital structural deformities of the upper and lower extremities collectively or unspecified.

Genes annotated directly (19):
- Bmp4 (bone morphogenetic protein 4): IEP PMID:17661743
- Bmpr1b (bone morphogenetic protein receptor type 1B): ISO PMID:14523231
- Cacna1c (calcium voltage-gated channel subunit alpha1 C): ISO from CTD PMID:15454078
- Chuk (component of inhibitor of nuclear factor kappa B kinase complex): ISO from CTD PMID:10195895
- Col11a2 (collagen type XI alpha 2 chain): ISO from CTD PMID:16637051
- Fgfr2 (fibroblast growth factor receptor 2): ISO from CTD PMID:10631169
- Gpc6 (glypican 6): ISO from CTD PMID:19481194
- Hapln1 (hyaluronan and proteoglycan link protein 1): ISO from CTD PMID:9988279
- Hoxa11 (homeobox A11): ISO from CTD PMID:7596412
- Hoxd11 (homeobox D11): ISO from CTD PMID:7596412
- Hoxd12 (homeo box D12): ISO from CTD PMID:19108020
- Hoxd13 (homeo box D13): ISO from CTD PMID:8620844
- Irf6 (interferon regulatory factor 6): ISO PMID:12219090; ISO from CTD PMID:17041601
- Sall1 (spalt-like transcription factor 1): ISO from CTD PMID:16088922
- Sall4 (spalt-like transcription factor 4): ISO from CTD PMID:30067223
- Shh (sonic hedgehog signaling molecule): ISO PMID:15677727
- Tbx3 (T-box transcription factor 3): ISO from CTD PMID:9207801
- Tgfb2 (transforming growth factor, beta 2): ISO from CTD PMID:9217007
- Tp63 (tumor protein p63): ISO from CTD PMID:10227294; ISO PMID:20410354

Identifier: DOID:9006294
Synonyms: Congenital Limb Deformity; Congenital limb malformation
Parent terms: is a Musculoskeletal Abnormalities
Child terms with annotated genes: brachydactyly (113); ADULT syndrome (1); rapadilino syndrome (1); Adams-Oliver syndrome (6); Robinow syndrome (10); Feingold syndrome (1); Yunis-Varon syndrome (2); fetal encasement syndrome (1); Weill-Marchesani syndrome 3 (1); hereditary sensory neuropathy type 1E (1); hypochondroplasia (1); Neu-Laxova syndrome 1 (2); Peters plus syndrome (1); congenital limbs-face contractures-hypotonia-developmental delay syndrome (2); acromesomelic dysplasia 3 (1); split hand-foot malformation (11); acromicric dysplasia (5); postaxial acrofacial dysostosis (1); Kaufman oculocerebrofacial syndrome (1); Weyers acrofacial dysostosis (2); syndromic microphthalmia 6 (1); CHILD syndrome (1); Abruzzo-Erickson syndrome (1); syndactyly (97); polydactyly (132); thanatophoric dysplasia (6); Proteus syndrome (2); VACTERL association (23); Cardioacrofacial Dysplasia (2); Intellectual Developmental Disorder with Dysmorphic Facies, Seizures, and Distal Limb Anomalies (1); ENDOVE SYNDROME, LIMB-BRAIN TYPE (1); Ectromelia (13); Radiohumeral Fusions with Other Skeletal and Craniofacial Anomalies (1); NEURODEVELOPMENTAL DISORDER WITH DYSMORPHIC FACIES AND DISTAL SKELETAL ANOMALIES (1); Metaphyseal Anadysplasia (2); CHITAYAT SYNDROME (1); Limb-Mammary Syndrome (1); NEURODEVELOPMENTAL, JAW, EYE, AND DIGITAL SYNDROME (1); Congenital Upper Extremity Deformities (95); Atelosteogenesis Type 3 (1); Penttinen-Aula Syndrome (1); Arachnodactyly (41); Brachymorphism-Onychodysplasia-Dysphalangism Syndrome (1); Megalodactyly (1); B-Cell Immunodeficiency, Distal Limb Anomalies, and Urogenital Malformations (2); Lower Extremity Deformities, Congenital (393); Split-Foot Malformation with Mesoaxial Polydactyly (1)
